Organism: Homo sapiens
Source: Rat Genome Database disease ontology annotations
Evidence codes: IAGP association of genotype and phenotype; ISO sequence orthology; ISS sequence or structural similarity

Genes annotated directly (2):
- USH1G (USH1 protein network component sans): IAGP from ClinVar PMID:25741868
- USH1C (USH1 protein network component harmonin): IAGP from ClinVar; IAGP from OMIM; IAGP from ClinVar PMID:10973247; 9 more

Disease: autosomal recessive nonsyndromic deafness 18A
An autosomal recessive nonsyndromic deafness that is characterized by prelingual onset with severe to profound, stable hearing loss and has material basis in mutation in the USH1C gene on chromosome 11p15.
Identifier: DOID:0110473
Synonyms: autosomal recessive deafness 18A; AUTOSOMAL RECESSIVE NONSYNDROMIC HEARING LOSS 18A; DFNB18A
Parent terms: is a autosomal recessive nonsyndromic deafness; is a Autosomal Recessive Nonsyndromic Deafness 18
